# increased susceptibility to kidney reperfusion injury

Organism: Rattus norvegicus
Source: Rat Genome Database, Mammalian Phenotype annotations

an increased likelihood or extent of damage to the kidney when the blood supply is restored after a period of ischemia

Genes whose perturbation gives this phenotype (1):
- Serpinc1 (serpin family C member 1): PMID:26108065

Identifier: MP:0004041
Synonyms: decreased resistance to kidney reperfusion injury; increased susceptibility to renal ischemia/reperfusion injury
Parent terms: is a abnormal susceptibility to kidney reperfusion injury
